Transcription factor: HEYL (hes related family bHLH transcription factor with YRPW motif like)
Species: Homo sapiens
Database: ChEA3, Enrichr query co-occurrence library
Content: the 300 genes that most often appear with the factor in gene lists submitted for enrichment analysis

Co-occurring genes (299):
PDGFRB, COL1A1, COL4A1, IGFBP5, SPARC, NOTCH3, COL1A2, DDR2, BGN, CXCL12, COL3A1, EDNRA, COL5A1, DLEC1, ACTA2, PXDN, FBN1, CYP1B1, TAGLN, COL4A2, EGR1, CXCL10, PTP4A3, TINAGL1, TIMP3,
MYL9, ID3, NID1, MGP, BHLHE40, CD248, COL5A2, RGS5, COL6A3, THBS1, NES, MMP2, TGFB2, LOX, MYLK, POSTN, IGFBP7, IGFBP3, FOS, MCAM, TNC, HEY2, HEY1, LOXL2, CCN2,
FN1, PDGFRA, AURKB, MRC2, FSTL1, PRRX1, OLFML2B, CCDC80, SERPINB8, PGF, OLFML3, VCAN, CCN1, CRISPLD2, OLFML2A, SPARCL1, COL6A2, SMIM29, CDKN1A, ATP1A2, JAG1, THBS2, MFAP4, GSN, SULF1,
COL15A1, FBLN5, GATD3, PRSS23, PLAT, LUM, CSPG4, VIM, COL8A1, HOOK2, LRIG1, FBLN2, LRRC32, S1PR3, ADAMTS1, GUCY1A1, CDH11, FGFR1, EGR2, EDNRB, IGFBP4, LHFPL6, CCND1, COL5A3, COL6A1,
THY1, BTG2, CAVIN1, NGFR, NR2F2, AKAP12, EPAS1, COL14A1, DPYSL3, EBF1, NID2, HSPG2, TBX2, SFRP2, TGFBI, PMEPA1, NCOA3, PRELP, AXL, LOXL1, VCAM1, LTBP3, CFH, COL16A1, SERPINE2,
ERLN, UNC5B, CYGB, IGF1, ATF3, ANGPTL2, SERPINH1, ADAMTS2, EMP1, COL18A1, SERPINF1, ALPL, SOX9, GJA1, DCN, ID1, APOE, TNS1, ISLR, SERPING1, PLAU, CXCR4, SERPINE1, GPX3, LPAR1,
GAS1, ADAM12, ANO1, SFRP1, DKK3, RHOJ, CAPN5, LAMA4, TGFB3, HHAT, EFEMP1, CD34, PXMP2, AEBP1, CLU, SPON1, TPM2, DPYSL2, FMO4, ARID4A, CCL2, INHBA, ID4, RGS4, KDR,
MYH11, CALD1, NTRK2, PLXDC2, RGS16, MAFB, SLIT1, LAMC1, LPL, ETS1, DES, NOTCH1, SNAI2, COLEC12, MXRA8, ADGRA2, RASL12, JUN, CDH5, FBLN1, ITIH5, SVEP1, PCOLCE, LTBP1, TPM1,
CD44, TGM2, S1PR1, NR4A1, DCLK1, FXYD6, ITM2C, PCDHB16, PTN, CCND2, IRAG1, CREB3L1, FLT1, NR2F1, FOSB, COL12A1, TM4SF1, SOCS3, GLI2, NUPR1, DDIT4, EHD2, ITGA11, C1QTNF1, MEF2C,
NFIA, MMP14, AFAP1L2, PTGIS, KCNJ8, TIMP1, DAAM2, S100A6, LAMA2, KCNE4, ZEB2, EFNB2, FLNC, TMEM119, KLF2, RHOB, ITGA1, DHRS3, VSTM4, FMOD, MN1, CGNL1, HIC1, FZD9, CAV1,
EPHA2, KLF4, EMILIN1, NRP1, GPC3, FZD2, LAPTM5, SPRY1, FOXC1, LGALS1, FRZB, PLXND1, HTRA1, JUNB, NRARP, MSX1, ABCA1, CRYAB, GAS7, SDC4, CELSR1, HSPB8, IGF2, ATP1B2, AQP1,
THBD, ERRFI1, ITGA5, ANGPTL4, PLTP, FBLIM1, TGFBR3, CXXC1, SULF2, PCDH18, MFAP2, AHNAK, ADM, FAP, TIMP2, GEM, GPM6B, CHST3, SCARA3, LFNG, TNFRSF1B, FHL2, SORCS2, FBN2
